# proton motive force-driven mitochondrial ATP synthesis

Organism: Danio rerio
Source: Gene Ontology annotations
Aspect: biological process
Evidence codes: IBA biological aspect of ancestor

The chemical reactions and pathways resulting in the formation of ATP driven by transport of protons across a mitochondrial membrane to generate an electrochemical gradient (proton-motive force).

Genes annotated directly (3):
- atp5mf (ATP synthase membrane subunit f): involved in, IBA
- si:dkey-21c1.4 (si:dkey-21c1.4): involved in, IBA
- atp5f1e (ATP synthase F1 subunit epsilon): involved in, IBA

Identifier: GO:0042776
Parent terms: is a proton motive force-driven ATP synthesis; part of oxidative phosphorylation
